cell division in stimulated CD4 T cells (M4.6)
Homo sapiens, Blood transcription modules (Li and others, 2014)

Genes (20):
- ANLN (anillin, actin binding protein)
- BRCA1 (BRCA1 DNA repair associated)
- BRCA2 (BRCA2 DNA repair associated)
- CDCA2 (cell division cycle associated 2)
- CDCA7 (cell division cycle associated 7)
- CDKN3 (cyclin dependent kinase inhibitor 3)
- CENPM (centromere protein M)
- CEP55 (centrosomal protein 55)
- DEPDC1B (DEP domain containing 1B)
- DSCC1 (DNA replication and sister chromatid cohesion 1)
- FAM72A /// FAM72B /// FAM72C /// FAM72D
- FANCD2 (FA complementation group D2)
- FANCI (FA complementation group I)
- FANCL (FA complementation group L)
- GINS1 (GINS complex subunit 1)
- GINS2 (GINS complex subunit 2)
- HMMR (hyaluronan mediated motility receptor)
- NCAPG2 (non-SMC condensin II complex subunit G2)
- POLE2 (DNA polymerase epsilon 2, accessory subunit)
- UBE2T (ubiquitin conjugating enzyme E2 T)
